Compound: Nebularine
Species: Homo sapiens
Database: DSigDB
Evidence: PubChem bioassay activity

Targets (3):
- HBB (hemoglobin subunit beta): Potency 1.2589 uM
- TDP1 (tyrosyl-DNA phosphodiesterase 1): Potency 0.2593 uM; Potency 0.4611 uM
- TP53 (tumor protein p53): Potency 10.0 uM
